Organism: Mus musculus
Source: miEAA, GO Annotations indirect mature

microRNAs (2):
mmu-miR-1192 mmu-miR-495-3p

microRNA set: NAD-dependent histone H3K18 deacetylase activity (GO:0097372)
